Organism: Homo sapiens
Source: miEAA, NPInter mature

microRNAs (8):
hsa-miR-145-3p, hsa-miR-149-3p, hsa-miR-30c-1-3p, hsa-miR-30c-2-3p, hsa-miR-371a-3p, hsa-miR-552-3p, hsa-miR-597-5p, hsa-miR-664a-3p

microRNA set: SLC35E1
